microRNA pathway
Rattus norvegicus, Rat Genome Database Pathway Ontology annotations

MicroRNAs (miRNAs) are a large family of small RNAs involved in the post-transcriptional regulation of gene expression. The biogenesis and function of miRNA is subject to complex control. Deregulation of miRNA expression has been linked to many diseases including cancer.

Identifier: PW:0000808
Parent terms: is a small non-coding RNA pathway
Evidence codes: ISO sequence orthology

Genes annotated directly (35):
- Ago1 (argonaute RISC component 1): ISO PMID:20484662
- Cnot2 (CCR4-NOT transcription complex, subunit 2): ISO PMID:23337855
- Xpo5 (exportin 5): ISO PMID:19965479
- Drosha (drosha ribonuclease III): ISO PMID:20661255
- Cnot9 (CCR4-NOT transcription complex subunit 9): ISO PMID:23337855
- Patl1 (PAT1 homolog 1, processing body mRNA decay factor): ISO PMID:24352420
- Tarbp2 (Tarbp2 subunit of RISC loading complex): ISO PMID:20661255
- Pan2 (poly(A) specific ribonuclease subunit PAN2): ISO PMID:23337855
- Edc3 (enhancer of mRNA decapping 3): ISO PMID:24352420
- Tnrc6b (trinucleotide repeat containing adaptor 6B): ISO PMID:20484662
- Cnot8 (CCR4-NOT transcription complex, subunit 8): ISO PMID:23337855
- Dcp1b (decapping mRNA 1B): ISO PMID:24352420
- Adarb1 (adenosine deaminase, RNA-specific, B1): ISO PMID:22001383
- Dcp2 (decapping mRNA 2): ISO PMID:24352420
- Dgcr8 (DGCR8 microprocessor complex subunit): ISO PMID:20661255
- Tnrc6a (trinucleotide repeat containing adaptor 6A): ISO PMID:20484662
- Cnot6l (CCR4-NOT transcription complex, subunit 6-like): ISO PMID:23337855
- Tut4 (terminal uridylyl transferase 4): ISO PMID:23622238
- Ddx6 (DEAD-box helicase 6): ISO PMID:24352420
- Tut7 (terminal uridylyl transferase 7): ISO PMID:23622238
- Cnot7 (CCR4-NOT transcription complex, subunit 7): ISO PMID:23337855
- Pan3 (poly(A) specific ribonuclease subunit PAN3): ISO PMID:23337855
- Ago2 (argonaute RISC catalytic component 2): ISO PMID:20484662
- Cnot6 (CCR4-NOT transcription complex, subunit 6): ISO PMID:23337855
- Ago3 (argonaute RISC catalytic component 3): ISO PMID:20484662
- Cnot10 (CCR4-NOT transcription complex, subunit 10): ISO PMID:23337855
- Dicer1 (dicer 1 ribonuclease III): ISO PMID:20661255
- Tnrc6c (trinucleotide repeat containing adaptor 6C): ISO PMID:20484662
- Pabpc1 (poly(A) binding protein, cytoplasmic 1): ISO PMID:23337855
- Adar (adenosine deaminase, RNA-specific): ISO PMID:22001383
- Ran (RAN, member RAS oncogene family): ISO PMID:19965479
- Edc4 (enhancer of mRNA decapping 4): ISO PMID:24352420
- Cnot3 (CCR4-NOT transcription complex, subunit 3): ISO PMID:23337855
- Cnot1 (CCR4-NOT transcription complex, subunit 1): ISO PMID:23337855
- Ago4 (argonaute RISC component 4): ISO PMID:20484662
